Organism: Homo sapiens
Source: Rat Genome Database disease ontology annotations
Evidence codes: IAGP association of genotype and phenotype

Genes annotated directly (1):
- GRAP (GRB2 related adaptor protein): IAGP from OMIM; IAGP from ClinVar PMID:25741868

Disease: autosomal recessive nonsyndromic deafness 114
An autosomal recessive nonsyndromic deafness characterized by congenital profound sensorineural hearing loss that has material basis in homozygous or compound heterozygous mutation in the GRAP gene on chromosome 17p11.2.
Identifier: DOID:0111642
Synonyms: autosomal recessive deafness 114; DFNB114; hearing loss, autosomal recessive 114
Parent terms: is a autosomal recessive nonsyndromic deafness
